HIPK1 human kinase ARCHS4 coexpression
Homo sapiens, Enrichr library ARCHS4 Kinases Coexp

Set type: genes whose expression correlates most with the named gene across public RNA-seq samples
Resource: http://amp.pharm.mssm.edu/archs4

Genes (299):
ABHD2, AC004987.9, AC130709.1, ACIN1, ACTL7A, AFF1, AHCTF1, AHNAK, AKAP13, AKAP3, AKAP4, AKT1, ALMS1, ANTXRL, AP1G1, APPBP2, ARHGAP35, ASXL2, ATG2B, ATP11B, ATP2A3, ATXN1L, ATXN7, BAZ2A, BCAS3,
BCL9L, BIRC6, BLTP1, BLTP2, BPIFA3, BRD2, BRIP1, C16orf78, C21orf140, C2orf78, C3orf22, CABS1, CALR3, CAPZA3, CCDC187, CCDC188, CCDC54, CCDC63, CCDC88C, CCNT1, CCNY, CDH1, CFAP45, CHD2, CHD3,
CLMN, CLTC, CPAP, CPT1A, CREBBP, CSDE1, CST13P, CTA-246H3.8, CTAGE1, CTD-2008P7.6, CUX1, CYLD, DDX17, DDX3X, DENND11, DIAPH1, DICER1, DNAAF3, DNAH1, DNM2, DOCK2, DOCK8, DRICH1, DUSP21, DYRK1A,
EEIG1, ELK4, EMB, EP300, ESYT2, ETV3, FAM153A, FAM187B, FBRS, FBXO39, FNDC8, FOSL2, GAB2, GARIN1B, GARIN3, GARIN5B, GARIN6, GATA3, GIGYF2, GNA13, GOLGA6C, GOLGA8F, GOLGA8N, GOLGA8O, GOLGA8T,
GREB1, GRHL2, GRK6, GSE1, GTF2IP12, GTF2IP20, GTSF1L, HELZ, HERC1, HIVEP2, HNRNPUL1, HSFY1P1, HSFY2, HTT, HUWE1, IQGAP1, IQSEC1, KAT2B, KAT6A, KDM2A, KDM3B, KDM6B, KDM7A, KHNYN, KIF2B,
KLF13, KMT2D, LENG8, LMTK2, LNPEP, LOXHD1, LRBA, LRRC37A11P, LRRC37A16P, LRRC37A4P, LRRC37A6P, LRRC71, LRRC74A, LRTM3, MADD, MAN2A2, MAP3K1, MAP3K19, MARCHF10, MARF1, MBNL1, MCL1, MED13, MED13L, MEF2D,
MLLT6, MS4A14, NBEAL2, NCOA3, NR2C2, NSD1, NSUN4, NUFIP2, NUMA1, NUP153, NUP210, ODF1, OR2H1, PCF11, PCNX1, PER1, PHF2, PICALM, PIEZO1, POM121, PPM1A, PPP1R15B, PPP1R2C, PPTC7, PREX1,
PRM1, PRM2, PRSS58, PSMD6, PTPRC, PTPRJ, PURB, RAD21L1, RANBP2, RARA, RBL2, RCOR1, RNF133, RNF148, RNF151, RNF169, RP11-104H15.12, RP11-114H24.2, RP11-1379J22.7, RP11-206L10.2, RP11-244K5.6, RP11-266L9.3, RP11-274B21.2, RP11-384K6.6, RP11-488L18.4,
RP11-526D8.7, RP11-527L4.9, RP11-566K19.5, RP11-632K20.6, RP11-798K23.3, RP11-848G14.5, RP11-98J23.1, RP13-254B10.1, RP5-860F19.8, RPS6KB1, RREB1, SEC16A, SEMA4D, SEPTIN4, SETD1B, SETD5, SF1, SIK3, SLC6A6, SMARCA2, SMARCD2, SMCR8, SMG1, SMG7, SORL1,
SOX30, SP1, SP3, SPACA4, SPATA13, SPATA18, SPATA31A1, SPATA31A3, SPATA31C1, SPATA31C2, SPATA31D1, SPATA31D3, SPATA31D4, SPATA31D5P, SPATA31F1, SPATA31F2P, SPEM1, SPOPL, SPPL2C, SPTSSB, SRRM2, SRRM5, SSH2, ST6GALNAC2, SULF2,
TBATA, TBC1D28, TBC1D3B, TBC1D3F, TBC1D3G, TBC1D3P1, TET3, TEX55, TGOLN2, TMEM164, TMEM31, TMEM63B, TMEM64, TNP1, TPT1, TRAPPC10, TRIM33, TRIM37, TRIM42, TRIP12, TRRAP, TTC7A, TUT7, TXNDC2, U51561.1,
UBQLNL, UBR4, UBR5, UBXN10, UPF1, USP24, USP6, UTRN, VPS13D, VWA3B, WDR26, WDTC1, WIPF1, WNK1, XBP1, YLPM1, ZCCHC2, ZER1, ZFC3H1, ZNF217, ZNF592, ZNF609, ZNF646, ZZEF1
